Organism: Macaca mulatta
Source: Gene Ontology annotations
Aspect: molecular function
Evidence codes: IEA electronic annotation

Genes annotated directly (1):
- SLC43A2 (solute carrier family 43 member 2): enables, IEA

GO term: L-methionine transmembrane transporter activity
Enables the transfer of L-methionine from one side of a membrane to the other. L-methionine is 2-amino-4-(methylthio)butanoic acid.
Identifier: GO:0015191
Parent terms: is a L-amino acid transmembrane transporter activity; is a methionine transmembrane transporter activity
